# mesenchymal cell differentiation involved in kidney development (GO:0072161)

Organism: Homo sapiens
Source: miEAA, GO Annotations indirect mature

microRNAs (1):
- hsa-miR-181b-5p
